regulation of circadian sleep/wake cycle
Gallus gallus, Gene Ontology annotations

Any process that modulates the frequency, rate or extent of the circadian sleep/wake cycle.

Identifier: GO:0042749
Parent terms: is a regulation of circadian rhythm; is a regulation of behavior
Regulates: regulates circadian sleep/wake cycle
Child terms with annotated genes: regulation of circadian sleep/wake cycle, wakefulness (1); regulation of circadian sleep/wake cycle, sleep (5)
Aspect: biological process
Evidence codes: IEA electronic annotation

Genes annotated directly (1):
- NR1D1 (nuclear receptor subfamily 1 group D member 1): involved in, IEA

Further genes annotated to more specific terms (6):
- ADA (adenosine deaminase)
- ADRB1 (adrenoceptor beta 1)
- FXR1 (FMR1 autosomal homolog 1)
- GHRL (ghrelin/obestatin prepropeptide)
- HCRTR2 (hypocretin receptor 2)
- PER3 (period circadian clock 3)
